Set: GOBP_CELLULAR_RESPONSE_TO_CORTICOTROPIN_RELEASING_HORMONE_STIMULUS
Species: Mus musculus
Database: MSigDB 2026.2.Mm, GO biological process
Description: cellular response to corticotropin-releasing hormone stimulus
Exact source: GO:0071376

Members (5):
- Nr4a1 (nuclear receptor subfamily 4, group A, member 1)
- Nr4a2 (nuclear receptor subfamily 4, group A, member 2)
- Nr4a3 (nuclear receptor subfamily 4, group A, member 3)
- Crhr2 (corticotropin releasing hormone receptor 2)
- Crhr1 (corticotropin releasing hormone receptor 1)
